GO term: telomerase RNA stabilization
Species: Homo sapiens
Database: Gene Ontology annotations
Description: Prevention of degradation of telomerase RNA (TERC) molecules.
Identifier: GO:0090669
Synonyms: TERC stabilization
Parent terms: is a RNA stabilization
Aspect: biological process
Evidence codes: IDA direct assay; IMP mutant phenotype

Genes annotated directly (4):
- PARN (poly(A)-specific ribonuclease): involved in, IMP (part of positive regulation of telomere maintenance via telomerase) PMID:26482878; IMP (has input RNAcentral:URS00004A7003_9606; part of positive regulation of telomere maintenance via telomerase) PMID:26950371
- DHX36 (DEAH-box helicase 36): involved in, IDA (has input RNAcentral:URS00004A7003_9606) PMID:22238380
- NAF1 (nuclear assembly factor 1 ribonucleoprotein): involved in, IMP (has input RNAcentral:URS00004A7003_9606; causally upstream of positive regulation of telomere maintenance via telomerase) PMID:27510903
- DKC1 (dyskerin pseudouridine synthase 1): involved in, IMP (has input RNAcentral:URS00004A7003_9606; causally upstream of positive regulation of telomere maintenance via telomerase) PMID:25467444; IMP (part of positive regulation of telomere maintenance via telomerase) PMID:26950371
